# ZNF804 family

Organism: Homo sapiens
Source: HGNC gene groups

These three paralogs all have a C2H2 zinc finger and a small beta-sheet domain but only GPATCH8 has a GPATCH domain. References: PMID:30597088.

Members (3):
- GPATCH8 (G-patch domain containing 8)
- ZNF804A (zinc finger protein 804A)
- ZNF804B (zinc finger protein 804B)

Identifier: HGNC group 3679
